Organism: Homo sapiens
Source: Harmonizome dataset GeneRIF Biological Term Annotations
Set type: biological term
Association: gene-biological term associations from literature-supported statements describing functions of genes
Measurement: association by literature curation

Genes (725):
ABCA1, ABCA12, ABCB1, ABCC1, ABCC2, ABCG1, ABCG2, ACAD10, ACAD9, ACE, ACKR1, ACKR5, ACOD1, ACSBG2, ACTA1, ACTN1, ACVR2A, ADAM12, ADAM19, ADCY5, ADCYAP1, ADH1B, ADH1C, ADIPOQ, ADM,
ADRA2A, ADRA2B, ADRB3, ADSL, AFF2, AFP, AGT, AGTR1, AGTR2, AHR, AHSG, AHSP, AIMP1, AKT1, ALDH1A1, ALPP, AMH, ANG, ANGPT2, ANP32E, ANXA5, AP3B2, APC, APCDD1, APLN,
APOD, APOE, APOH, APP, AQP1, AQP3, AQP4, AQP8, AQP9, AR, ARAF, ARG2, ASNS, ASPH, ATF4, ATP7A, AVP, AZGP1, BACE2, BACH1, BAX, BCL11A, BCL2, BCL2L1, BDNF,
BGN, BMAL1, BMI1, BMP2, BMP7, BOLL, BPI, BSG, C1QA, C3, CA12, CA9, CABYR, CACNA1D, CACNA2D4, CALB2, CALCA, CALCRL, CALR, CAMK2A, CAMK2B, CANT1, CASP3, CASP8, CAV1,
CBS, CCDC30, CCL19, CCL2, CCNL1, CCR5, CD14, CD163, CD200, CD24, CD34, CD4, CD40LG, CD74, CDH1, CDH2, CDHR5, CDKAL1, CDKN1A, CDKN1B, CDKN1C, CEBPB, CFTR, CGB3, CHIT1,
CHRNA1, CHRNB1, CHRND, CHUK, CLDN18, CLEC11A, CLIC3, CNPY2, CNR1, CNR2, COL17A1, COL1A1, COL24A1, COL4A1, COL4A2, COL5A1, COL5A2, COL7A1, COMT, COPG2IT1, COPS4, CPA4, CPB2, CPLX2, CR1L,
CRH, CRHR1, CRHR2, CRISPLD2, CRYAB, CSGALNACT1, CSH1, CSH2, CXCL8, CXCR4, CYB5A, CYP11A1, CYP17A1, CYP19A1, CYP1A1, CYP26A1, CYP26B1, CYP2B6, CYP2C19, CYP2C9, CYP2E1, CYP2W1, CYP3A4, CYP3A5, CYP3A7,
DAZL, DCDC1, DCN, DDIT4, DDX3Y, DEFA1, DEFA3, DEFB1, DEFB103B, DEFB4A, DKK1, DLK1, DLX3, DMD, DMPK, DNMT3A, DOK7, DOP1B, DPYSL2, DPYSL3, DPYSL4, EDN1, EDNRA, EDNRB, EGF,
EGFR, EIF3I, ELN, ENG, ENHO, EPAS1, EPCAM, EPHB2, EPHX1, EPO, ERBB4, ERMAP, ERVFRD-1, ESR1, ESR2, ETS1, EWSR1, F13A1, F2, F3, F5, F7, FABP4, FABP7, FADS1,
FADS2, FADS3, FAS, FBN1, FBN2, FBN3, FCER1A, FCGRT, FEZF2, FGF10, FGF2, FGF21, FGF7, FLNA, FLT1, FLT3, FLT4, FMO1, FMR1, FN1, FNDC5, FOLR2, FOXF1, FOXO1, FOXO3,
FOXO4, FOXP1, FOXP2, FRMD7, FSHB, FST, FZD5, GAD1, GAS6, GATA1, GATA4, GATA6, GATD3, GCG, GCK, GCLM, GDF15, GDI2, GDNF, GH1, GH2, GHR, GHRL, GJA1, GLE1,
GLS, GLUD1, GLUL, GMNN, GNAS, GNB3, GP6, GPC3, GPX1, GPX4, GRN, GRXCR1, GSK3B, GSTM1, GSTP1, GSTT1, H19, HADHA, HBA2, HBB, HBE1, HBG1, HBG2, HBS1L, HCRT,
HDAC2, HHEX, HHIP, HIF1A, HINT1, HLA-C, HLA-DRB1, HLA-DRB3, HLA-DRB4, HLA-G, HLX, HMGA2, HMOX1, HNF1B, HNF4A, HNRNPA2B1, HOXB4, HPRT1, HPSE, HRAS, HS3ST5, HSD11B1, HSD11B2, HSD17B1, HSP90B1,
HSPBAP1, HSPG2, HTR1A, HTRA1, HTT, ID1, IDO1, IFNA1, IFNG, IGF1, IGF1R, IGF2, IGF2R, IGFBP1, IGFBP2, IGFBP3, IGFBP4, IGFBP5, IHH, IKBKB, IL10, IL11, IL15, IL15RA, IL19,
IL1A, IL1B, IL1RN, IL23A, IL2RA, IL4, IL6, IL6ST, IL7, IMMT, INHA, INHBA, INS, INSL3, INSM1, INSM2, INSR, ISYNA1, ITGA2, ITGA3, ITGA5, ITGA6, ITGA7, ITGAV, ITGB1,
ITGB3, IVL, JAK2, JARID2, KCNH2, KCNJ11, KCNQ1, KCNQ2, KCNQ3, KCTD12, KDR, KEAP1, KIF14, KIFBP, KISS1, KISS1R, KIT, KITLG, KLF1, KLF2, KLF4, KNG1, KRAS, KRT17, KRT19,
LBP, LDB3, LEP, LEPQTL1, LEPR, LGALS13, LHB, LHCGR, LIN28A, LINS1, LRP1, LRP8, LTBP2, LTF, LYVE1, MAMLD1, MAOA, MAP1LC3A, MAPK14, MATR3, MBL2, MC1R, MCAM, MDK, MDM2,
MDM4, MECOM, MEIS2, MEST, MESTIT1, MET, MFAP2, MIF, MIR1-1, MIR122, MIR133A1, MIR133A2, MIR133B, MIR141, MIR150, MIR186, MIR191, MIR206, MIR208A, MIR210, MIR30A, MIR424, MIR451A, MIR7-1, MIR7-2,
MIR7-3, MMP1, MMP14, MMP2, MMP8, MMP9, MPL, MRAP2, MSX1, MSX2, MT2A, MTHFD1, MTHFD1L, MTHFR, MTOR, MTR, MUC1, MUC16, MYC, MYL11, MYLIP, NAE1, NAMPT, NCAM1, NDUFS3,
NEFL, NELFCD, NES, NFATC1, NFKB1, NFKB2, NGFR, NIPBL, NKX2-1, NLRP3, NOD1, NOD2, NOS1, NOS2, NOS3, NPAP1, NPAS3, NPHS1, NPM1, NPPA, NPPB, NPPC, NPR2, NQO1, NR1I2,
NR2F2, NR3C1, NR4A1, NR4A2, NR4A3, NRG1, NTF4, NTN1, NTRK2, OGG1, ONECUT1, OTX1, OTX2, OXTR, PAPPA, PARP1, PAX2, PAX6, PBK, PCDH11X, PCDH11Y, PCNA, PDGFRA, PDXK, PDZD2,
PEG10, PGF, PGR, PHLDA2, PIK3CA, PKNOX1, PLAG1, PLAGL1, PLAUR, PLPPR5, PLTP, PON1, PON2, PON3, POU2F1, POU5F1, PPARA, PPARG, PPARGC1A, PPIL4, PPM1K, PRKD1, PRL, PRMT5, PRNP,
PROC, PROCR, PROP1, PROZ, PSMA5, PTCH1, PTGES, PTGS1, PTGS2, PTHLH, PTPN11, PTPRC, PTTG1, PWRN1, RACK1, RAMP2, RAMP3, RAPSN, RARA, RARRES2, RASSF1, RBM14, RBM4, RBP4, RELA,
REN, REST, RETN, RHCE, RHD, RHOD, RLN1, RLN2, RO60, RUNDC3B, RUNX1, RUNX2, RXRA, S100A7, S100A8, S100A9, S100B, SALL4, SCGB1A1, SCN5A, SDC1, SELE, SERPINA1, SERPINB2, SERPINE1,
SEZ6L2, SFTPA1, SFTPC, SFTPD, SHBG, SHH, SHMT1, SIRT1, SLC10A1, SLC16A10, SLC16A2, SLC17A8, SLC1A2, SLC1A3, SLC1A5, SLC22A3, SLC22A5, SLC27A2, SLC27A4, SLC29A1, SLC2A1, SLC2A3, SLC2A9, SLC38A1, SLC38A2,
SLC38A4, SLC3A2, SLC47A1, SLC67A1-AS, SLC6A2, SLC6A4, SLC6A6, SLC7A5, SLC7A8, SLCO1A2, SLCO1C1, SLCO2A1, SLCO3A1, SLCO4A1, SLIT1, SLIT3, SNCA, SNRPN, SOD1, SOD2, SOD3, SOX2, SOX9, SPARC, SPP1,
SPRR3, SPRY1, SPRY2, SRD5A1, SRD5A2, SRY, SSB, SST, ST3GAL3, STAR, STAT1, STAT3, SULT2A1, SUV39H1, SUV39H2, TAC3, TAL1, TBX1, TCF7L2, TERT, TFAP2A, TFAP2C, TGFB1, TGFB2, TGFB3,
TGFBR3, TH, THRA, TIMP1, TLR2, TLR4, TMSB4X, TNF, TNFRSF8, TNFSF10, TNFSF11, TNNT2, TP63, TPK1, TPM2, TRD, TRG, TRIM21, TSC2, TSPY1, TTC21B, TTPA, TTR, TUBA1A, TUBB3,
TWIST1, TYMS, UBTF, UCHL1, UCN2, UCN3, UGT2B7, UNC13D, USP5, VAPA, VCAM1, VDR, VEGFA, VIP, WDR77, WFIKKN1, WFIKKN2, WNT3A, XRCC3, YWHAG, ZBTB16, ZFPM2, ZNF284, ZNF367, ZNF804A

Gene list: fetal
